Gene set: Metachromatic leukodystrophy MLD
Species: Homo sapiens
Database: Enrichr library Rare Diseases AutoRIF Gene Lists
Set type: genes associated with a disease
Resource: https://amp.pharm.mssm.edu/geneshot/

Genes (50):
ADA AMN APOE APP ARSA ARSB AUH BAD C3 CCL2 CCL4 CD24 CD34 EPM2A FGB FGG GAL GALC GFAP HEXA HOXB4 IGF2R INS INSR KIN
LARS1 LRP1 M6PR MAG MAK MAL MALL MAP2 MBP MIP MSC NUCLEOLIN PDCL2 PML PSAP RAG2 RHO SCT SHD SMPD1 SRM SUMF1 TG TNF UBC
